Organism: Homo sapiens
Source: miEAA, NPInter precursor

microRNAs (2):
- hsa-mir-206
- hsa-mir-32

microRNA set: C12orf29
